Organism: Mus musculus
Source: TransmiR v3, ChIP-seq

Level 1: binding at a predicted promoter (57):
mmu-let-7f-2, mmu-let-7i, mmu-mir-101c, mmu-mir-10a, mmu-mir-12182, mmu-mir-12198, mmu-mir-128-1, mmu-mir-1291, mmu-mir-135a-1, mmu-mir-138-2, mmu-mir-151, mmu-mir-181a-2, mmu-mir-181b-2, mmu-mir-187, mmu-mir-1905, mmu-mir-1906-1, mmu-mir-1907, mmu-mir-1927, mmu-mir-1941, mmu-mir-1942, mmu-mir-1962, mmu-mir-3067, mmu-mir-3074-1, mmu-mir-3084-2, mmu-mir-3095,
mmu-mir-3113, mmu-mir-450a-1, mmu-mir-450a-2, mmu-mir-450b, mmu-mir-489, mmu-mir-5124b, mmu-mir-542, mmu-mir-6236, mmu-mir-6340, mmu-mir-6355, mmu-mir-6357, mmu-mir-6369, mmu-mir-6370, mmu-mir-6397, mmu-mir-6406, mmu-mir-653, mmu-mir-669n, mmu-mir-675, mmu-mir-690, mmu-mir-6979, mmu-mir-6997, mmu-mir-7001, mmu-mir-7025, mmu-mir-7055, mmu-mir-7061,
mmu-mir-710, mmu-mir-760, mmu-mir-7655, mmu-mir-7687, mmu-mir-770, mmu-mir-8112, mmu-mir-98

Level 2: binding at a promoter supported by high-throughput data (15):
mmu-mir-10b, mmu-mir-155, mmu-mir-199a-2, mmu-mir-214, mmu-mir-32, mmu-mir-5124a, mmu-mir-615, mmu-mir-6769b, mmu-mir-688, mmu-mir-6897, mmu-mir-6930, mmu-mir-7051, mmu-mir-7060, mmu-mir-7661, mmu-mir-7665

Transcription factor: Hoxa13 (homeobox A13)
